Organism: Mus musculus
Source: miEAA, miRTarBase mature

microRNAs (6):
- mmu-miR-106b-5p
- mmu-miR-17-5p
- mmu-miR-301b-3p
- mmu-miR-324-3p
- mmu-miR-337-3p
- mmu-miR-541-5p

microRNA set: Klf9
